Organism: Saccharomyces cerevisiae
Source: YeastEnrichr library PPI Hubs BioGRID 2018
Set type: interaction partners of the named gene

Genes (59):
- ADY2 (Ady2p)
- ALG1 (chitobiosyldiphosphodolichol beta-1,4 mannosyltransferase)
- ALG5 (dolichyl-phosphate beta-glucosyltransferase)
- AXL2 (Axl2p)
- BFR1 (Bfr1p)
- CCR4 (CCR4-NOT core exoribonuclease subunit CCR4)
- CHS7 (Chs7p)
- CSG2 (mannosylinositol phosphorylceramide synthase regulatory subunit)
- CUE1 (Cue1p)
- ELO1 (fatty acid elongase ELO1)
- ELO2 (fatty acid elongase ELO2)
- ELO3 (fatty acid elongase ELO3)
- ERD2 (Erd2p)
- ERP2 (Erp2p)
- ERP4 (Erp4p)
- ERV29 (protein ERV29)
- ESBP6 (Esbp6p)
- FET5 (ferroxidase FET5)
- FUR4 (uracil permease)
- GAS2 (1,3-beta-glucanosyltransferase)
- GAS4 (1,3-beta-glucanosyltransferase)
- GOT1 (Got1p)
- GPI2 (phosphatidylinositol N-acetylglucosaminyltransferase)
- GSF2 (Gsf2p)
- GWT1 (glucosaminyl-phosphotidylinositol O-acyltransferase)
- HSP82 (Hsp90 family chaperone HSP82)
- IFA38 (ketoreductase)
- ISW1 (chromatin-remodeling ATPase ISW1)
- MIC60 (Mic60p)
- MSB2 (Msb2p)
- MST27 (DUP240 family protein MST27)
- NAM7 (ATP-dependent RNA helicase NAM7)
- NSG1 (Nsg1p)
- OST1 (dolichyl-diphosphooligosaccharide--protein glycotransferase subunit OST1)
- PBN1 (Pbn1p)
- PHO86 (Pho86p)
- PMP1 (proteolipid ATPase)
- PNS1 (Pns1p)
- POR2 (putative porin POR2)
- PUF2 (Puf2p)
- PUF3 (mRNA-binding protein PUF3)
- RPN11 (proteasome regulatory particle lid subunit RPN11)
- RRT2 (diphthamide synthase)
- SEC63 (protein-transporting protein SEC63)
- SHR3 (Shr3p)
- SND3 (Snd3p)
- SNL1 (Snl1p)
- SPC1 (signal peptidase complex subunit SPC1)
- SRP102 (Signal recognition particle receptor subunit beta)
- SSA1 (Hsp70 family ATPase SSA1)
- STE24 (zinc metalloprotease)
- SUR7 (Sur7p)
- TVS1 (Tvs1p)
- UIP3 (DUP240 family protein UIP3)
- VMA11 (H(+)-transporting V0 sector ATPase subunit c')
- WHI3 (mRNA-binding protein WHI3)
- YET1 (Yet1p)
- YHL042W (uncharacterized protein)
- YHR140W (uncharacterized protein)

Set: CAN1
